# Rh5 photoreceptor of Bolwig organ

Organism: Drosophila melanogaster
Source: Alliance of Genome Resources curated wild-type expression

Photoreceptor cell of the larval Bolwig organ that expresses the blue-absorbing rhodopsin Rh5. It follows the Bolwig nerve and terminates in the intermediate larval optic neuropil, where it outputs mainly onto visual projection interneurons (Larderet et al., 2017). Some neurites bypass the larval optic neuropil and project to the adjacent ipsilateral central brain (Keene et al., 2011). It is involved in light-avoidance behavior (Keene et al., 2011). It changes its Rhodopsin expression and becomes an eyelet photoreceptor cell during pupal development (Jean-Guillaume and Kumar, 2022). There are four of these cells per Bolwig organ (Hartenstein et al., 2019; Jean-Guillaume and Kumar, 2022). Their somas are clustered posteroventral to those of the Rh6 photoreceptors (Hartenstein et al., 2019).

Genes expressed here (3):
- Rh5 (Rhodopsin 5): (larval stage, in situ reporter) PMID:21525293; (third instar larval stage, immunohistochemistry) PMID:24009394; 5 more
- salm (spalt major): (larval stage, immunohistochemistry) PMID:17785526
- ChAT (Choline acetyltransferase): (larval stage, in situ reporter) PMID:21525293; (larval stage, immunohistochemistry) PMID:21525293

Identifier: FBbt:00100100
Synonyms: Bolwig organ Rh5-PRC; Rh5-expressing photoreceptor of Bolwig's organ
Parent terms: is a photoreceptor cell of Bolwig organ
